CEPHALOTHIN SODIUM
Homo sapiens, DSigDB

Evidence: PubChem bioassay activity

Targets (5):
- BAZ2B (bromodomain adjacent to zinc finger domain 2B): Potency 50.1187 uM
- EHMT2 (euchromatic histone lysine methyltransferase 2): Potency 22.3872 uM
- NLRP1 (NLR family pyrin domain containing 1)
- PTPN7 (protein tyrosine phosphatase non-receptor type 7): IC50 0.92 uM
- POLB (DNA polymerase beta): Potency 17.7828 uM
